Organism: Homo sapiens
Source: Human Phenotype Ontology gene annotations

Genes with this phenotype in their diseases (5):
- EYA1 (EYA transcriptional coactivator and phosphatase 1): branchiootorenal syndrome 1 (OMIM:113650, 1/17)
- HAAO (3-hydroxyanthranilate 3,4-dioxygenase): vertebral, cardiac, renal, and limb defects syndrome 1 (OMIM:617660, 1/2)
- ORC1 (origin recognition complex subunit 1): Meier-Gorlin syndrome 1 (OMIM:224690)
- PI4KB (phosphatidylinositol 4-kinase beta): hearing loss, autosomal dominant 87 (OMIM:620281, 3/3)
- SIX1 (SIX homeobox 1): branchiootorenal syndrome 1 (OMIM:113650, 1/17)

Genes in whose patients this phenotype was looked for and not seen (3):
- FOXI1 (forkhead box I1): autosomal recessive nonsyndromic hearing loss 4 (OMIM:600791, 0/3)
- KCNJ10 (potassium inwardly rectifying channel subfamily J member 10): autosomal recessive nonsyndromic hearing loss 4 (OMIM:600791, 0/3)
- SLC26A4 (solute carrier family 26 member 4): autosomal recessive nonsyndromic hearing loss 4 (OMIM:600791, 0/3)

Phenotype: Incomplete partition of the cochlea type II
With incomplete partition II, the cochlea consists of 1.5 turns; the apical and middle cochlea turns are undifferentiated and form a cystic apex. The vestibule is normal while the vestibular aqueduct is always enlarged. Developmental arrest occurs at the seventh week of gestation.
Identifier: HP:0000376
Parent terms: is a Incomplete partition of the cochlea
